# trifluoperazine

Organism: Rattus norvegicus
Source: DrugCentral

Targets (10):
- Adra1a (adrenoceptor alpha 1A): pKi 7.53; gpcr
- Htr1a (5-hydroxytryptamine receptor 1A): pKi 6.39; gpcr
- Lyz2 (lysozyme 2): pIC50 5.05; enzyme
- Htr2b (5-hydroxytryptamine receptor 2B): pKd 8.98; gpcr
- Adra1b (adrenoceptor alpha 1B): pKi 7.53; gpcr
- Drd2 (dopamine receptor D2): pKd 9.27; gpcr
- Adra1d (adrenoceptor alpha 1D): pKi 7.53; gpcr
- Htr2c (5-hydroxytryptamine receptor 2C): pKd 8.98; gpcr
- Gusb (glucuronidase, beta): pIC50 5.11; enzyme
- Htr2a (5-hydroxytryptamine receptor 2A): pKd 8.98; gpcr
